Organism: Homo sapiens
Source: Enrichr library IDG Drug Targets 2022
Set type: protein targets of a drug or compound
Resource: https://drugcentral.org/

Genes (60):
ABCB1, ADCY1, ADCY2, ADCY3, ADCY4, ADCY5, ADCY6, ADCY8, ADRA1A, ADRA1B, ADRA1D, ADRA2A, ADRA2B, ADRA2C, ADRB2, AP2S1, CALM1, CALM2, CALM3, CHRM1, CHRM2, CHRM3, CHRM4, CHRM5, DRD1,
DRD2, DRD3, DRD4, DRD5, EBP, HRH1, HRH2, HTR1A, HTR1B, HTR1D, HTR1E, HTR1F, HTR2A, HTR2B, HTR2C, HTR5A, HTR6, HTR7, KCNH1, KCNH2, KCNJ6, KCNK2, OPRD1, OPRK1, OPRM1,
PGRMC1, SCN1A, SCN2A, SCN3A, SIGMAR1, SLC18A3, SLC6A2, SLC6A4, TMEM97, ZNF664

Gene set: Haloperidol
